response to calcium ion
Danio rerio, Gene Ontology annotations

Any process that results in a change in state or activity of a cell or an organism (in terms of movement, secretion, enzyme production, gene expression, etc.) as a result of a calcium ion stimulus.

Identifier: GO:0051592
Synonyms: response to Ca2+ ion
Parent terms: is a response to metal ion
Child terms with annotated genes: detection of calcium ion (2); cellular response to calcium ion (12)
Aspect: biological process
Evidence codes: IDA direct assay

Genes annotated directly (1):
- trpv6 (transient receptor potential cation channel, subfamily V, member 6): acts upstream of or within, IDA PMID:15947067

Further genes annotated to more specific terms (14):
- slc25a24 (solute carrier family 25 member 24)
- rasal1a (RAS protein activator like 1a (GAP1 like))
- rasa4 (RAS p21 protein activator 4)
- adgrv1 (adhesion G protein-coupled receptor V1)
- cpne4b (copine 4b)
- cpne8 (copine 8)
- cpne2 (copine 2)
- cpne7 (copine 7)
- cpne1 (copine I)
- pkd2 (polycystic kidney disease 2)
- kcnmb3 (potassium calcium-activated channel subfamily M regulatory beta subunit 3)
- cpne5b (copine 5b)
- cpne3 (copine 3)
- s100p (S100 calcium binding protein P)
